Gene set: mmu-miR-3070a
Species: Mus musculus
Database: Enrichr library TargetScan microRNA 2017
Set type: predicted targets of a microRNA
Resource: http://www.targetscan.org/

Genes (1674):
Sgcd, Cybrd1, TCP10L2, Il1b, Bltp3a, Slc30a7, Adgrf4, Selenbp1, Hs3st3a1, Kdm5c, Hao1, Arid2, Epb41l4b, Prkcb, Ankrd33b, Carm1, Dlx3, Fbxo45, Fam76a, Tldc2, Clcn5, C10ORF76, Pi4k2b, Stard13, Emcn,
Atp6v1g2, Myh15, Lsm10, Fbxl18, Irf6, Hmgcr, Nap1l4, Ggact, Zfp592, Etv1, Slc48a1, Zbtb21, Ninj2, Ntsr1, Nmnat3, Ulk1, Wdfy3, D630045J12Rik, Ap1b1, Cnih3, Rassf2, Masp1, Atp5mc3, Foxp2, Ciao3,
Cyp26b1, Adamts17, Acss2, Exph5, Tmem184a, Pcsk5, Lrtm2, Dipk1a, Qsox1, Smad4, Arhgap31, Sfmbt2, Fbxo32, Ints6l, Cd44, Faxc, Ferry3, Spata13, Slc38a3, Esrrg, Prss23, Lpcat2, C14ORF180, Atpaf1, Ttc33,
Gpx8, Spire1, Qdpr, Ppp2r2a, Vax1, Fkbp11, Fstl5, Cdk19, Celf1, Nfix, Ppm1f, Vcpkmt, Preb, Phactr1, Olfml2b, Frat2, Dram1, Slc6a7, Dtna, Panx2, Samd12, Tgfbr2, Ppip5k1, Micos10, Trim44,
Tmem63a, St3gal1, Rhbdd1, Zfp14, Fam81a, Lrrc36, Chic1, Smoc1, St8sia2, Tspoap1, Kpna1, Galnt4, Drc11, Prr13, Leng8, Rorb, Cd83, Ttc9, Syt7, Sh3bp2, Snca, Mylk4, Jmjd6, Def8, Usp45,
Abcb9, Gramd1c, Arpp21, Sod3, Ubac2, Aars1, Tmem106b, Nebl, St8sia1, Ccdc60, St6galnac2, Pdk1, Efcab14, Kera, Fgd6, Ak2, Adam19, Disp3, Sephs1, Asap2, Slc6a17, Esr1, Ppie, Dnajc16, Bcl2,
Sdhc, Dnaaf10, Gramd2a, Ccdc85b, Atp13a1, C1ORF123, Rps6ka2, Rab3b, Neurl1a, Ppbp, Lrsam1, Zmym4, Ptgdr, Zfp609, Tmem127, Ahr, Lysmd3, Cpb2, Plxna4, Otud5, Dpp9, Nes, Tmem229b, Stum, Amigo2,
Rtl5, Arhgef6, Edar, Selenoi, Mrc2, C9ORF47, Cdk10, Cfap77, Stxbp5l, Tpd52l2, Myadml2, Klf3, Zdhhc3, Zbtb34, Otub2, Nploc4, Dmc1, Lsamp, Bcorl1, Adnp, Arl2, Elmod2, Capn3, Nlk, Utp25,
Sestd1, Snapc2, Ago3, Inpp5a, Med14, Samd7, Heg1, Nfic, Rufy2, Ubn2, Mat2a, Lrrfip1, Tent4a, Kctd5, Sh3pxd2b, Rlim, Rmnd1, Pllp, Ubxn2b, Cd47, Lrrc52, Hlf, Kctd17, Ypel5, Tk2,
Lox, Pacs2, C1qa, Phf13, Ndn, Tmx4, Foxo1, Fkbp9, Klk15, Lct, KRTAP10-11, Zfp41, Plxnb2, Nynrin, Atp7b, Chml, Calb1, Ccnd1, Cyp27b1, Bank1, Cdh6, Sulf1, Bbx, Ap3s2, Egln1,
Timm50, Macc1, KLLN, Lyst, Agrn, Zbed4, Plekhm3, Cacna1c, Plxna1, Nfat5, Lfng, Timcc, Oprk1, Atp2b2, Glg1, Ifitm5, Ralb, Dzip1, Rims4, Sec22c, Ccdc13, Nap1l1, Jup, Mier2, Myd88,
Sidt1, Vstm4, Stac, Ky, Csf3r, Thap3, Fasn, Fbn1, Ptgs1, Heyl, Cnksr2, Sgcb, Htr4, Smarca4, Slc25a43, Ptchd1, Nfasc, Zfp365, Glrb, Elmo2, Iqsec3, Ralgps2, Pkd1l2, Nmrk1, Stt3a,
Lamtor1, Sox4, Mcur1, Sh2b3, Epdr1, Slc22a23, Abhd5, Mettl8, Zkscan1, Amotl1, Map2k7, Pmepa1, Igf2bp1, Ccdc134, Pitpnm3, Wipf3, Ccnt2, Rbbp6, Jade1, Armc5, Ppp4r4, Csmd2, Gab1, Kbtbd13, Slc9a9,
Ism1, Enox2, Cstf2t, Tanc2, Chrm1, Arfgap1, Dmxl2, Tnfrsf8, Fmnl3, Rhbdl3, Plat, Prpsap1, Rad9b, Plag1, Col6a5, Pi4ka, Rab3gap2, Sox5, Hmbox1, Col20a1, Erg, Paip2, Ermn, Nsmf, Rbm47,
Ears2, C5ORF63, Klf6, Cntn2, Ocrl, Cadps2, Polr2d, Nol6, Asphd2, Tbl1x, Elavl1, Strip2, Luzp1, Th, Tnxb, Chrdl1, Usp24, Tafa4, Ddit3, Niban1, Prph, Prep, Rell2, Actr3b, Rgs4,
Myo1h, Rabl2, Zmiz2, Cadm1, Zbtb7a, Lrch1, Kcnq2, Pura, Rab35, Ciita, Gpr37, Col1a1, Gpr156, Map10, Hoxb13, Rab37, Gipc3, Fam163a, Caap1, Myo5a, Il22ra1, Lhfpl3, Susd6, Ranbp17, Pitpna,
Zdhhc15, Wipf1, Atp13a3, Col6a6, Cep128, Ncbp2, Slc7a5, Rimkla, Fat3, Eri1, Gpr83, Sorbs1, Brpf3, Fbxo48, Pfkfb3, Prima1, Mageb16, Pcdhb3, Hs3st3b1, Fzd3, Cnot6l, Rap1b, Pkig, Crtc3, ZNF648,
Ginm1, Hcn1, Usp31, Adgrd1, Gpc6, Stxbp1, Map3k13, Kcnn3, C16ORF45, P2ry13, Eloc, Zfp148, SLX1A, Nab1, Dixdc1, Kcnj10, Trib3, Pdk3, Frem2, Zcchc14, Itpripl2, Ndufs2, Zmat3, Tagln, Tnfrsf18,
Tek, Abl1, Ptprt, Tpm2, Mrps23, Trpc1, Unc5c, Il17rd, Ppp2r5e, Tbc1d22a, Pigz, Klhl29, ZNF572, Ikzf4, Cers6, Paqr4, Hoxc6, Dcun1d5, ADH1C, Nudt21, Rab1b, Zhx3, Nsd2, Usp38, Mthfr,
Dcaf10, Rnf41, Tigit, Stk26, Nexmif, Sh3glb2, C16ORF92, Pex19, Rims1, Stau1, Dnajc21, Enam, Lrrc57, Antxr2, Sh2d5, Rap1gds1, Tmem182, Pappa, Gpr161, Grm6, Faim2, Tns1, Cdk18, Rhof, Mapkap1,
Ccdc146, Spats2l, Kcnab2, Dbndd2, Fnbp1, Tasor, Dcun1d2, Fem1c, Maf, Arid3b, Kif24, Usp27x, Gad2, Syt13, POC1B-GALNT4, Kat5, Cpa4, Il17ra, Tshz2, Etv6, Slc22a15, CST4, Erbb4, Synpo2, Cmtm4,
Fbxo4, Lrrc46, Nrg1, Mtx3, Brwd1, Kbtbd11, Ssr1, Chrnb2, Slc39a1, Plcb4, Fkbp7, Meox2, Maneal, Tmem18, ZNF395, Actrt2, Scrt1, Wfdc12, Ogn, Sorbs2, Taok1, Tmem176a, Numa1, Zbtb7c, Dcc,
Scnn1g, Sftpb, Atad2b, Wdr72, Ccdc126, Amotl2, Hnf4g, Hmgn2-ps1, Adamts4, Tmem217, Arx, Cplx1, Ddx23, Tnfaip3, Irgq, Pld5, Fzd10, Gpr107, Oprl1, Tmem245, Usp8, Mprip, Dgcr6, Dusp7, Otulin,
F13a1, Sh3rf3, Cisd2, Grid1, Baz2b, Cpd, Acox2, C1QTNF8, Epo, Epx, Lin28b, Dyrk1a, Adrb3, Slc16a9, Mbd4, Mms22l, Asb1, Bcat1, Rasl12, Elovl5, Stab2, Dnm3, Brd4, Ikzf2, Ldlrad1, Sema5a,
Sdc3, Cfap61, Ppil3, Ret, Prkci, Dnai7, Fam13a, Rcan2, Actg1, Cd99l2, Prickle2, Syncrip, Smpd3, Calml4, Crkl, Ptger3, Nfkbia, Trmt2b, Evc2, Agl, Irak3, Txlng, Srrm4, Nedd4l, Slc12a6,
Fech, Rad21, Syde1, Serp1, Sertad2, Apba1, C16ORF72, Tmcc1, Tmem109, Zxdc, Nmnat2, Runx1t1, Zmym3, Klf11, Kmt5a, Slc22a4, ZNF606, Prlhr, Pgrmc2, Wnt9a, Rtl4, Ankrd34c, Zfp516, Cdk6, Ntng2,
CXORF56, Upf1, Padi1, Usp3, Vstm2a, Pnrc2, Abl2, Hlx, Pfkp, Twsg1, Rbx1, Grin2a, Dnajc5g, Spcs3, ZNF853, Mmp15, Pglyrp1, Grik2, Slx1b, Ubn1, Ybx2, Sbno1, Btg1, Pcyt2, Atp8b2,
Slitrk5, Cacnb2, Fam168b, Cand1, C20ORF96, Ca7, Prrg1, Tmcc3, Ube2d1, Psma3, Commd2, Strada, Nae1, Ntrk3, Gosr1, Prpf40b, Uqcr10, Agpat2, Gpr155, Mdga1, Zfp46, Pdzd7, Grpr, Colec11, Sarm1,
Cfap97, Adarb2, Fars2, Cd93, Ube3d, Napa, Eaf1, Gpr132, Phf2, Myl9, Spata6, Stom, Bnc1, Mcrip1, Tspan11, Aldh16a1, Arrb1, Bmp3, Esrp2, Thbs2, Reep6, Minar1, 2900026A02Rik, Sned1, Eif3j1,
Sim2, Gas2l1, Arhgef7, Cux1, Ptpn9, Arhgap32, Clec12b, Gspt1, Cpeb4, Il11, Wasf2, Eeig2, Fam161b, P4ha2, Rundc3a, Rbm20, Ldb3, Hk2, Fstl1, Nfe2l1, Brwd3, Tent5a, Ccr5, Sox6, Ensa,
Coro1b, Sypl2, Tmem41a, Shisa7, Cort, AQP10, Luc7l3, Ankrd17, Cd8a, Apc, S100z, C18ORF25, Serbp1, Helz, Api5, Cacfd1, Loxl4, Larp1, Yap1, Klhl28, Uqcc1, Cul3, Psapl1, Zbtb4, Ndfip1,
Cldn9, Dctd, Mlh3, Chd2, Zbtb18, Fez2, C6ORF223, Cacng2, Acaca, Syt15, Tpk1, Gfod1, Prdm2, Fchsd2, Ppp6r2, ZNF605, Pde4dip, Idh3a, Cldn2, Golph3, Cd96, Srxn1, Ralgapa2, Tmprss13, ZNF644,
Ttpal, Ank2, Cobl, Dhdds, Frat1, Gng4, Rasgrf1, Tmed7, Bbof1, Rnf144b, Jph1, Capn8, Afg3l2, Kcnq3, Lmo4, Magi3, Wdr44, Lyrm4, Slc35d3, Tbc1d20, Polr2g, Rrm2b, Caln1, Gja5, Inka2,
Clcn3, Pan3, Pou2f1, Rfx1, Dusp3, Ip6k1, Il1r1, Dynlt5, Arl8a, Vps35, Syndig1, Fam20b, Zfp319, Ypel1, Hacd3, Foxn4, Phf6, Tnrc6c, Dhrs2, Slc4a3, Creb3l2, Spen, T, Slc1a3, Cd4,
Stk4, Pygo2, Gdap2, Naa40, Gal3st3, Cxcr2, Lrrc8a, Otof, Shisa6, Usf3, ADH1B, Zfp24, Sim1, Unc13d, Mcfd2, Dip2c, Ublcp1, Ano6, Ccdc25, Mpp2, Gata3, Micu1, Ubtd2, Ric3, CXORF36,
SPRR2A, Mgat5b, Cfap126, KCNJ18, Pla2g5, Oxnad1, Xkr6, Fgd5, Pex3, Dtx4, Stk35, Ipo11, Ddhd2, C21ORF91, Arih2, Rufy3, Zpld1, Astn1, Rag1, Adcy9, Kcnd2, Ptgfrn, Ube2z, Atg7, Usp48,
Ptbp1, Cibar2, Rcor3, Sap30bp, Myrf, Pim1, Ncapg, Serpind1, Oas1b, Phc2, Ube2b, Kctd11, Lin54, Adamts6, Kcmf1, DGCR6L, Tpm4, Endod1, Edem1, Pgr, Card10, Zfp512b, EIF2S3, Lrrc20, Knstrn,
Scai, Morc3, Abhd6, Hdac4, Urgcp, Kpna6, Ablim1, Zfp467, Acer3, DCDC1, Kri1, Hnrnpa0, Creb5, Xylt2, Ubl3, Khnyn, Atf7, Fmnl1, Mras, Tnpo3, B3gat1, Tnfsfm13, Nudt11, Clcn7, Dio2,
Myb, Rnf183, Rp9, Trp53i11, Htr1f, Shisal1, Slc15a2, Neurod4, Eya3, C6ORF120, Rab27b, Them6, Tmtc4, Rcc1l, Plxdc2, Rasgrp1, Slc39a13, Kifbp, Igf2bp2, Scamp4, Mcf2l, Yipf6, Lpp, Fxyd1, Cacna1b,
Maff, Cfap210, Gabbr2, Ccnd2, Tob2, Riox1, Tenm1, Afdn, Selenof, Ube2j1, Zranb1, Emc4, St8sia5, Trib1, Tmod2, Myo1f, Csnk1d, Lnpk, Sdr9c7, Agpat4, Nppa, Dnmt3a, Zfp521, Ano3, Nfatc2ip,
Ppt1, SNHG28, Gopc, Pcdh19, Rab11fip4, Per2, Ufm1, Nkx2-1, Irf5, Maip1, Nlgn3, Ankrd1, Evi5l, Cdh13, Chn1, Stam2, Tslp, Tmem100, Sort1, Gpc1, Wnt4, Htt, Map1b, Setd5, Mre11a,
Rspo4, Map3k3, C2ORF72, Hmgb3, Rhobtb2, Btg3, Lif, Jsrp1, Sptlc2, Slc25a16, Arf3, Dmtn, Kbtbd12, Rassf4, Tbcd, Slc25a53, Arhgef28, Plagl2, Phf8, Arfip2, Ubl4b, Kif3b, Ghsr, Zfp692, Fbxl2,
Pirt, Apbb2, Cep85l, Manba, Cs, Kdelr3, Cacybp, Optn, Paip1, Suz12, Myh10, Itih5, Hs2st1, B3glct, Lipg, Gls, Mpp7, Prelp, Sipa1l3, Lrat, Mtcl1, Ptar1, Cybb, Tab3, Npr3,
Arl15, Sh2d3c, Osmr, Cavin2, Ikzf1, Ldlrad4, Esrrb, Psd4, Pappa2, Fabp3, Mylk, Tmem121b, Xrn1, Ldlrad2, Ppp2r1b, Trak2, Gins4, Spmip9, Lmo7, Tfap4, Ano2, Zfp532, Cyld, Abhd10, Sost,
Trak1, Slmap, Parp14, Aldh1l1, Trim62, Dock3, Tnrc18, Tmem237, C2cd2l, MAGEA12, Trpa1, Nisch, C11ORF87, Slc6a8, Isca2, Rsf1, Chsy1, Slc25a4, Hemk1, Nipa1, Ncam1, Tcf12, Pax7, Egr3, Spn,
Thsd4, Rab8a, Tbc1d21, Psd3, Dpysl2, Clip3, Pnma2, Plxnd1, Nod1, Slc72a1, Dpy19l1, Col26a1, Cdh8, Hnrnpul1, Il20, Zfp36l2, Angptl2, Pde11a, Ralyl, Arhgap39, Rnf166, Racgap1, Reck, Arhgef26, Adpgk,
Slc6a16, Utp6, Cbl, Cdhr1, Arc, Ascl1, Slc7a6, Srgap1, Klhl31, Snx29, Trim14, Nfia, Spock2, Pdpk1, Aff1, Lgsn, Eno4, Htr5a, Slc39a11, Ptgfr, Nemp2, Zfand5, Brca1, Eppin, Slc37a2,
Paip2b, Arpc3, Eif4e3, Ceacam1, Ptcd1, Coro2a, Tirap, Eda, Commd9, Senp1, Igsf8, Rsad1, Creg2, Rgs16, Eloa, Gcnt4, Atad1, Opcml, Ptgr3, Hs3st4, DCANP1, Prpf40a, Pcsk6, Dlg2, Vps41,
Mxd1, Papolg, Enoph1, Zfp827, Rfx2, 6430548M08Rik, Rela, Tbc1d30, Tmprss11f, Abca2, Arl4a, Habp2, Rbpms, Rhoq, Disc1, Ero1a, Trim7, Rabgap1, Phf21a, Rpl21, Tmem192, Abhd15, Rab11fip2, Foxh1, F2r,
Tcp11l2, Mocs1, Slc35f1, Pax5, Fbxo47, Dnajc6, Ildr2, Epn3, Ror2, Gtf3c2, Ephb2, Fnip2, Gsk3b, Dcdc2a, Got2, Sox13, Srl, Igsf1, Fgf2, Polr3g, Tmem97, Elp5, Lacc1, Ctns, Bap1,
Alcam, Crppa, Ptpn14, Esrp1, Castor2, Tmem214, Madd, Mroh6, Epha8, Cdon, Aak1, Sar1a, Gimap6, Gpr160, Castor1, Slc38a12, C1ORF21, LINC01565, Zfp740, Als2cl, Mex3a, Phex, Sntb2, Crat, Wwox,
Reep3, Cx3cl1, Fstl3, Rfx4, Traf3, Mfap4, ARL17A, Prrg4, Ythdf3, Tnfsf13, Atxn1l, Rims2, Unc119b, Ccl1, Ccdc6, Fbxw5, Scaf11, Dennd5a, Abca3, Enthd1, Spsb1, Stx11, Foxo4, Swt1, Grip2,
Vstm2l, Foxred2, CENPS-CORT, Ptpn21, Cdc42bpb, Pdxp, Erbin, Eif5a, Cdc42bpa, Klhl20, Kcnj1, TPD52L3, Dnajc22, Calm3, Recql, Vash1, Fgfr2, Bclaf3, Nphp4, Aqp2, Ccdc50, Sec63, Fam89a, Entpd2, Ctse,
Tnfsf13b, Ubr4, Stat1, Pln, Cd84, Pip4k2a, Ndor1, ATP5J2-PTCD1, Nhej1, Suds3, Bcl2l15, Sec24a, Slco2b1, ZNF275, Ddhd1, Dcp1a, Map4, Klhl7, ADH1A, Acap2, Bag5, Sesn2, Smad5, Ssh2, Cidec,
Fam168a, Dennd4b, Ino80, Ark2c, Ccl11, Fzd4, Ppp1r2, Klhdc1, Toe1, Slc35c1, Wasf3, Gmeb2, Coq10b, Airim, Magea3, Supt7l, Rnf31, Rxfp2, C10ORF105, Atmin, Gpa33, Tppp, Atp5f1a, Itpk1, Pde4a,
Adarb1, Inhbe, Commd3, C9ORF152, Cldn18, Celsr1, Srd5a2, FRMD1, Dgcr8, Map3k1, Fam53b, Pde3b, Entrep2, Gen1, Stk38l, C6ORF132, Rerg, Xpo7, Atp1a1, Ppm1a, Wwp2, Fam91a1, Angel2, Baat, Vdr,
C15ORF38-AP3S2, Cdadc1, Stard7, Lcn6, Cep350, Vipas39, Col23a1, Luc7l, Cish, Snx30, SLC35E2B, Rbfox2, Slc25a32, Gns, Garem2, Flywch1, Pde1c, Sorcs3, Syt6, Nsun5, Tcf7, Shpk, Foxp1, Septin8, Bend4,
Cers3, Vav2, Efcab5, Ms4a1, Zfp526, Ttll4, Bud13, Hdac11, Serpina5, Tcp10, Dynap, Dnal1, Gypc, Shank2, Hspa12b, Klk12, C3ORF70, Abcb10, Ppm1e, Fbxo44, Ampd3, Tlr5, Ranbp2, Gpn2, TP53BP2,
Fibp, Rab2a, ZNF23, Dst, Pole3, Syt1, Chrac1, Lims2, Smap2, Kcnj2, Hip1, Pin4, Clpb, Itih4, RABL2B, Cmtm7, Csrnp3, Cd69, Dis3, Kcnj12, ZNF862, ZNF674, Nmrk2, Ak3, Gpat4,
Asph, Plekhg1, Adnp2, Sack1c, Zfp146, Ap1g1, Bsn, Foxn3, Tada2b, Siah3, Adamts10, Rnaseh2c, Zwilch, Tll2, Tacc1, Tor2a, Gabrb3, Ntm, Tnrc6b, C16ORF87, Septin3, Prr15l, Nub1, Limd1, Dcx,
Mertk, Smg5, Mapre3, Ptprn2, Cercam, Tspan18, Foxc1, Cisd1, Fbxo36, Myo6, Cngb3, Smndc1, Cep85, Camk2n2, Sec14l1, Ccdc73, Rgs6, Ctrl, Rasal2, Tmem170b, Zfp746, Hs6st1, Phpt1, Trim35, Zfp704,
Gadd45b, Sfmbt1, Dffa, Avpr1a, Unc5cl, Fam20a, Kcnip1, Xpnpep2, Nek9, Kcng3, Dctn6, Gabra4, Slc45a4, Jmy, C11ORF45, Ccdc71l, Ttll11, Anxa5, Pik3cg, Trim67, Btrc, Cmtr2, Adgrf2, Adgra3, Dlg3,
Fgfr3, Tiam2, Slc30a4, Git2, Arhgef10, Unkl, Snx21, Ttc39c, Slc9a8, Ntrk2, Zcchc24, Sf3a1, Dstn, Tub, Cyb561d1, Ccdc93, Cdh2, Endov, Arhgef33, Zfp473, Tnfrsf11b, Dhrs7b, Rnaseh2b, Slc25a23, Tex22,
Ucp3, Kcnj15, Amfr, Rab3il1, Zc3h12c, Fbxl7, Foxi1, Adcy1, Rai14, Engase, Plekhm1, Gc, Tut7, Mstn, Steap2, Krt75, Cuedc1, Gfra1, Mical3, Dido1, Btbd7, Mospd1, Cbx5, Pdcd6ip, Rapgef4,
Ackr3, Peli3, C16ORF82, Mcc, Gpr173, Qsox2, Ffar4, Mbd6, Otud3, Cd59a, C17ORF102, Sowahb, Id4, Kmt2a, Zc3h12b, Nxn, C3ORF22, Slu7, Dpysl5, Nrp1, Pfkfb2, Stimate, Sufu, Babam2, Chrd,
Gadl1, Phlda1, Ptprb, Srgap2, Cltc, Tmem254, Nacc1, Adamtsl3, Grk2, Phc3, Clstn1, Socs4, Brinp2, Tmem215, Fmn1, Galnt17, Cachd1, Spata2, Cog5, Adar, Glipr2, Fam78a, G6pc1, Il5ra, Zbtb44,
Ifit2, KIAA0355, Stac2, Gne, Atg13, Setx, Ubap1, Acot13, Plcxd3, Mbd2, Nucks1, Bdp1, Tmem255a, St6galnac5, Rfwd3, Aebp2, Cdc42se2, Slc10a7, Akr1e1, Ppp3cb, Bcl2l1, Cdx1, Mef2d
